ML329 Analog
Homo sapiens, Probes & Drugs

Targets (18):
- HTT (huntingtin): biochemical pActivity 4.95
- ALDH1A1 (aldehyde dehydrogenase 1 family member A1): biochemical pActivity 4.4
- NFKB1 (nuclear factor kappa B subunit 1): biochemical pActivity 5.87
- AMPC: biochemical pActivity 5.5
- RORC (RAR related orphan receptor C): biochemical pActivity 6.0
- L3MBTL1 (L3MBTL histone methyl-lysine binding protein 1): biochemical pActivity 5.6
- PHKA2 (phosphorylase kinase regulatory subunit alpha 2): biochemical pActivity 5.15
- MAPT (microtubule associated protein tau): biochemical pActivity 5.15
- LMNA (lamin A/C): biochemical pActivity 7.75
- RHODESAIN: covalent
- FBXO3 (F-box protein 3): biochemical pActivity 5.45
- RELA (RELA proto-oncogene, NF-kB subunit): biochemical pActivity 5.87
- NFKB2 (nuclear factor kappa B subunit 2): biochemical pActivity 5.87
- NPC1 (NPC intracellular cholesterol transporter 1): biochemical pActivity 5.75
- RAB9A (RAB9A, member RAS oncogene family): biochemical pActivity 6.0
- MAPK1 (mitogen-activated protein kinase 1): biochemical pActivity 4.6
- SMN1 (survival of motor neuron 1, telomeric): biochemical pActivity 4.9
- HSF1 (heat shock transcription factor 1): cellular pActivity 5.9
